Organism: Rattus norvegicus
Source: Gene Ontology annotations
Aspect: biological process
Evidence codes: IDA direct assay; ISS sequence or structural similarity

Genes annotated directly (4):
- Alpi (alkaline phosphatase, intestinal): involved in, IDA PMID:24076154
- Dusp18 (dual specificity phosphatase 18): involved in, ISS
- Epm2a (EPM2A glucan phosphatase, laforin): involved in, ISS
- Ptprc (protein tyrosine phosphatase, receptor type, C): involved in, ISS

Further genes annotated to more specific terms (57):
- Pdp2 (pyruvate dehydrogenase phosphatase catalytic subunit 2)
- Inpp5d (inositol polyphosphate-5-phosphatase D)
- Inpp5a (inositol polyphosphate-5-phosphatase A)
- Plpp5 (phospholipid phosphatase 5)
- Inpp5k (inositol polyphosphate-5-phosphatase K)
- Plpp1 (phospholipid phosphatase 1)
- Pip4p2 (phosphatidylinositol-4,5-bisphosphate 4-phosphatase 2)
- Inpp5e (inositol polyphosphate-5-phosphatase E)
- Pip4p1 (phosphatidylinositol-4,5-bisphosphate 4-phosphatase 1)
- Inpp5f (inositol polyphosphate-5-phosphatase F)
- Mtmr7 (myotubularin related protein 7)
- Stk11 (serine/threonine kinase 11)
- Mtmr6 (myotubularin related protein 6)
- Mtmr3 (myotubularin related protein 3)
- Plpp2 (phospholipid phosphatase 2)
- Sacm1l (SAC1 like phosphatidylinositide phosphatase)
- Ppm1b (protein phosphatase, Mg2+/Mn2+ dependent, 1B)
- Inppl1 (inositol polyphosphate phosphatase-like 1)
- Bpnt1 (3'(2'), 5'-bisphosphate nucleotidase 1)
- Impa2 (inositol monophosphatase 2)
- Bpnt2 (3'(2'), 5'-bisphosphate nucleotidase 2)
- Synj1 (synaptojanin 1)
- Inpp1 (inositol polyphosphate-1-phosphatase)
- Ptpn2 (protein tyrosine phosphatase, non-receptor type 2)
- Ptprz1 (protein tyrosine phosphatase, receptor type Z1)
- Pten (phosphatase and tensin homolog)
- Synj2 (synaptojanin 2)
- Dusp5 (dual specificity phosphatase 5)
- Plpp3 (phospholipid phosphatase 3)
- Inpp4b (inositol polyphosphate-4-phosphatase type II B)
- Impa1 (inositol monophosphatase 1)
- Mtmr4 (myotubularin related protein 4)
- Ephx2 (epoxide hydrolase 2)
- Ptpn6 (protein tyrosine phosphatase, non-receptor type 6)
- Plppr2 (phospholipid phosphatase related 2)
- Ptpn22 (protein tyrosine phosphatase, non-receptor type 22)
- Ppp2r2a (protein phosphatase 2, regulatory subunit B, alpha)
- Plpp4 (phospholipid phosphatase 4)
- Mtmr2 (myotubularin related protein 2)
- Mtmr1 (myotubularin related protein 1)
- Ppp1cc (protein phosphatase 1 catalytic subunit gamma)
- Dusp1 (dual specificity phosphatase 1)
- Fig4 (FIG4 phosphoinositide 5-phosphatase)
- Pdxp (pyridoxal phosphatase)
- Ppp1r12a (protein phosphatase 1, regulatory subunit 12A)
- Mtm1 (myotubularin 1)
- Ppp3ca (protein phosphatase 3 catalytic subunit alpha)
- Inpp5j (inositol polyphosphate-5-phosphatase J)
- Ppm1a (protein phosphatase, Mg2+/Mn2+ dependent, 1A)
- Ocrl (OCRL, inositol polyphosphate-5-phosphatase)
- Plppr3 (phospholipid phosphatase related 3)
- Plpp6 (phospholipid phosphatase 6)
- Dusp29 (dual specificity phosphatase 29)
- Inpp5b (inositol polyphosphate-5-phosphatase B)
- Sgpp1 (sphingosine-1-phosphate phosphatase 1)
- Ppp5c (protein phosphatase 5, catalytic subunit)
- Plppr4 (phospholipid phosphatase related 4)

GO term: dephosphorylation
The process of removing one or more phosphoric (ester or anhydride) residues from a molecule.
Identifier: GO:0016311
Parent terms: is a phosphate-containing compound metabolic process
Child terms with annotated genes: protein dephosphorylation (19); phosphoanandamide dephosphorylation (1); phospholipid dephosphorylation (40)
